PMC9617616-ns-JN-RM-0707-22-s01.xlsx-Fig 1 AHA Vs ANL In HEK cells-Unnamed 9 EPHA3
Homo sapiens, Enrichr library Rummagene kinases

Study: PMC9617616
Set type: gene sets mined from supplementary tables of open-access papers
Resource: https://rummagene.com/

Genes (1721):
AAK1, AAR2, AARS1, AASS, AATF, ABCF1, ABCF2, ABCF2-H2BK1, ACAA2, ACACA, ACAD9, ACAP2, ACAT1, ACAT2, ACBD3, ACBD6, ACIN1, ACLY, ACOT7, ACOT9, ACSS3, ACTG1, ACTL6A, ACTN1, ACTN4,
ACTR2, ACTR8, ADD1, ADD2, ADD3, ADH5, ADK, ADPRS, AFDN, AFG3L2, AGA, AGK, AGL, AGPS, AHCY, AHNAK, AHSA1, AIFM1, AIMP1, AIMP2, AIP, AK2, AK3, AK4, AK4P3,
AKAP12, AKAP13, AKAP8L, AKAP9, AKIRIN2, AKR1A1, ALDH18A1, ALDH1A2, ALDH1L2, ALDH6A1, ALDH9A1, ALDOC, ALYREF, AMFR, AMOT, ANAPC16, ANAPC5, ANK3, ANKRD17, ANLN, ANP32B, ANXA11, ANXA2, ANXA2P2, ANXA4,
ANXA6, ANXA7, AP1G1, AP2A2, AP2B1, API5, APIP, APMAP, APOOL, AQR, ARAF, ARCN1, ARF3, ARF4, ARF5, ARFGAP3, ARFGEF1, ARFGEF3, ARFIP1, ARFIP2, ARHGDIA, ARHGEF1, ARID1A, ARID3A, ARID3B,
ARL6IP1, ARL6IP5, ARL8A, ARPC2, ARPC3, ARPC5, ARPP19, ARSB, ASNS, ASPH, ATAD1, ATAD2, ATAD3A, ATAD3B, ATAD3C, ATIC, ATP1A1, ATP2A2, ATP2B1, ATP2C1, ATP5F1A, ATP5F1C, ATP5MK, ATP5PO, ATP6V0A1,
ATP6V1A, ATP6V1C1, ATP6V1E1, ATP6V1F, ATXN10, ATXN2L, ATXN3, AURKB, BAIAP2, BAX, BAZ1A, BAZ1B, BAZ2A, BCAP31, BCAS3, BCAT1, BCCIP, BCLAF1, BCOR, BET1, BICD2, BIRC8, BLTP3A, BLVRB, BMS1,
BNIP1, BORCS6, BRAT1, BRD4, BSDC1, BTAF1, BTF3, BTN2A1, BTN2A2, BTN2A3P, BUB1, BUB3, BUD13, BYSL, C1QBP, CACTIN, CACYBP, CALD1, CALR, CALU, CAMLG, CAMSAP3, CAND1, CANX, CAP1,
CAP2, CAPNS1, CAPZA1, CAPZA2, CAPZB, CARS1, CAST, CBL, CBR1, CBX1, CCAR1, CCDC124, CCDC174, CCDC43, CCDC6, CCDC9, CCDC93, CCDC97, CCNB1, CCT2, CCT3, CCT4, CCT5, CCT6A, CCT8,
CD2BP2, CD99, CDC123, CDC37, CDC42EP4, CDC45, CDC5L, CDC7, CDIPT, CDK11A, CDK11B, CDK6, CENPB, CENPF, CENPU, CENPV, CEP170, CEP41, CEP44, CETN2, CHAF1B, CHAMP1, CHD1, CHD1L, CHD2,
CHD4, CHMP1A, CHMP2A, CHMP2B, CHMP4B, CHMP4BP1, CHMP5, CHMP7, CHPF2, CHTOP, CKAP2, CKAP4, CKAP5, CKB, CLASP1, CLEC16A, CLIC4, CLINT1, CLIP1, CLNS1A, CLPP, CLPTM1, CLTA, CLTC, CMPK1,
CNDP2, CNN3, CNOT3, CNP, COG7, COMMD10, COMT, COPB2, COPE, COPS3, COPS5, COQ7, COQ8A, COTL1, COX4I1, COX5A, CPOX, CPSF6, CPSF7, CPT2, CREBBP, CREBZF, CRKL, CRLF3, CRNKL1,
CS, CSDE1, CSE1L, CSK, CSNK1A1, CSNK2A1, CSNK2A3, CSRP2, CST3, CSTF1, CSTF2T, CSTF3, CTNNB1, CTR9, CTSB, CTSD, CTSL, CTSV, CTTN, CUL1, CUL2, CUL3, CUL4B, CUL5, CUTA,
CWC22, CWC27, CWF19L1, CYB5R1, CYB5R3, CYCS, CYFIP2, CYRIB, CZIB, DARS1, DAZAP1, DBI, DBN1, DBNL, DBT, DCAF12, DCAF13, DCAF7, DCP1A, DCTN1, DCTN6, DDB1, DDX1, DDX18, DDX19A,
DDX21, DDX23, DDX27, DDX39A, DDX39B, DDX3Y, DDX41, DDX46, DDX47, DDX5, DDX56, DDX6, DEGS1, DEK, DHPS, DHRS3, DHRS7B, DHX15, DHX16, DHX30, DHX38, DHX8, DHX9, DIAPH1, DIMT1,
DIP2B, DLD, DLGAP5, DLST, DNAAF5, DNAJA1, DNAJA2, DNAJB6, DNAJC11, DNAJC17, DNAJC3, DNAJC7, DNM1L, DNTTIP2, DOCK7, DPYSL2, DRAP1, DRG1, DRG2, DSG2, DSP, DSTN, DTYMK, DVL2, DYNC1H1,
DYNC1LI1, DYNC1LI2, EBNA1BP2, ECH1, ECHDC1, ECHS1, ECPAS, EDC4, EEF1A1, EEF1A1P5, EEF1B2, EEF1D, EEF2, EEFSEC, EFHD1, EFTUD2, EHBP1, EHD1, EHD4, EIF2AK2, EIF2B1, EIF2S1, EIF2S2, EIF3A, EIF3B,
EIF3C, EIF3CL, EIF3D, EIF3E, EIF3F, EIF3G, EIF3H, EIF3I, EIF3J, EIF3K, EIF3M, EIF4A1, EIF4A2, EIF4A3, EIF4E, EIF4EBP1, EIF4EBP2, EIF4ENIF1, EIF4G1, EIF4G2, EIF4H, EIF5, EIF5A2, EIF5B, EIF6,
ELAVL1, ELOC, EMC2, EMC7, EMD, ENAH, ENDOD1, ENO1, ENO2, EPB41, EPB41L2, EPB41L3, EPB41L5, EPHX1, EPPK1, EPRS1, EPS15, EPS15L1, ERC1, ERCC3, ERCC4, ERCC6L, ERLIN1, ERLIN2, ERP29,
ESF1, ESS2, ESYT2, ETF1, ETFA, EWSR1, EXD2, EXOC1, EXOC5, EXOC7, EXOSC10, EXOSC2, EZR, FAM162A, FAM169A, FAM177A1, FAM3C, FAM50A, FAM91A1, FARSA, FASN, FASTKD2, FASTKD5, FBXO22, FBXO30,
FBXO46, FCF1, FDPS, FDX1, FERMT2, FH, FIP1L1, FKBP1A, FKBP1C, FKBP3, FKBP4, FKBP5, FLAD1, FLNA, FLNB, FLOT1, FLOT2, FMR1, FN3KRP, FNTA, FOXC1, FSTL1, FTH1, FTO, FTSJ3,
FUBP1, FUBP3, FUS, FXR1, FXR2, G3BP2, G6PD, GABARAPL2, GALNT2, GAN, GANAB, GAPDH, GAPVD1, GART, GATAD2A, GATD1, GBF1, GCC2, GCLC, GCN1, GCSH, GDI1, GDI2, GDPGP1, GEMIN2,
GEMIN5, GET1, GET3, GET4, GFER, GFPT1, GGH, GID8, GIGYF2, GINS3, GINS4, GIPC1, GLB1, GLDC, GLO1, GLOD4, GLS, GLUD1, GLUD2, GLUL, GLYR1, GMPS, GNB1L, GNB2, GNG2,
GNL3, GNPDA1, GOLGA3, GOLGA5, GOLGB1, GOLM1, GOLT1B, GON7, GOT2, GPATCH4, GPD1L, GPI, GPKOW, GPN1, GPN3, GPRC5C, GPX1, GPX4, GRB2, GRHPR, GRIP1, GRIPAP1, GRSF1, GRWD1, GSPT2,
GSS, GSTK1, GSTM2, GSTP1, GTF2A1, GTF2B, GTF2F1, GTF2H5, GTF2I, GTF3C1, GTF3C2, GTF3C3, GTF3C4, GTF3C5, GTPBP1, GTPBP4, GTPBP8, H1-0, H1-2, H2BC26, H2BC5, HACD3, HADH, HADHA, HADHB,
HARS2, HAT1, HAUS2, HAUS5, HAUS6, HDAC1, HDDC3, HDGF, HDGFL2, HDLBP, HEATR1, HEBP2, HECTD1, HEXA, HEXB, HEXIM1, HGS, HIBCH, HIGD1A, HINT3, HIRIP3, HK1, HM13, HMGB1, HMGB2,
HMGB3, HMGCS1, HMGN5, HMOX2, HNRNPA2B1, HNRNPA3, HNRNPAB, HNRNPC, HNRNPCL1, HNRNPCL2, HNRNPCL4, HNRNPD, HNRNPDL, HNRNPF, HNRNPH1, HNRNPH2, HNRNPH3, HNRNPL, HNRNPM, HNRNPU, HNRNPUL1, HOOK1, HOXA5, HP1BP3, HS1BP3,
HS2ST1, HS6ST2, HSBP1, HSCB, HSD17B10, HSDL2, HSP90AA1, HSP90AA4P, HSP90AB1, HSP90AB3P, HSP90B1, HSP90B2P, HSPA2, HSPA4, HSPA4L, HSPA5, HSPA8, HSPA9, HSPBP1, HSPD1, HSPH1, HTATSF1, HUWE1, HYOU1, HYPK,
IARS1, IARS2, IDE, IDH1, IDH3A, IDH3B, IFT27, IGBP1, IGBP1C, IGF2BP3, IK, ILF2, ILF3, ILK, IMMT, IMP3, IMPDH2, INCENP, INTS13, INTS7, IPO5, IPO7, IPO9, IQGAP1, IRGQ,
IRS4, ISL1, IST1, ITGB1, ITPR3, IWS1, JMY, JPT2, JUN, KARS1, KDM3B, KGD4, KHDRBS1, KHSRP, KIAA1143, KIF11, KIF15, KIF1A, KIF22, KIF23, KIF2A, KIF2C, KIF3A, KIF4A, KIF4B,
KIF5B, KLC1, KLC2, KPNA1, KPNA2, KPNB1, KRR1, KRT18, KRT8, KTN1, LAMTOR1, LARP1, LARP4, LARP7, LAS1L, LASP1, LDHB, LEO1, LETM1, LGALS1, LIG3, LIMD1, LIN7A, LIN7C, LMAN2L,
LMBRD2, LMNA, LMNB1, LONP1, LONP2, LRPPRC, LRRFIP1, LRRFIP2, LRWD1, LSM14B, LSM4, LSM8, LSR, LTA4H, LUC7L2, LUC7L3, M6PR, MACF1, MAD1L1, MAD2L1, MAF, MAGT1, MAP1B, MAP2K6, MAP3K20,
MAP3K7, MAP4, MAPK1, MAPK14, MAPKAPK2, MAPRE1, MAT2A, MAT2B, MATR3, MAX, MBD3, MCL1, MCM2, MCM3, MCM4, MCM5, MCM6, MCM7, MCMBP, MDH1, MDH2, MEAK7, MECP2, MEPCE, MESD,
METAP2, METTL13, METTL14, METTL25B, METTL3, MFN2, MICOS10, MID1, MIEF1, MIER1, MIF, MINDY3, MIOS, MIS18A, MIX23, MKI67, MLF2, MMGT1, MMUT, MORF4L1, MOSPD2, MOV10, MPI, MPRIP, MRE11,
MRFAP1, MRFAP1L1, MRI1, MRPL17, MRPL39, MRPL40, MRPL44, MRPL46, MRPS22, MRPS26, MRPS6, MSH6, MSI1, MSN, MTHFD1, MTHFD1L, MTIF3, MTR, MTREX, MTX1, MTX3, MVB12A, MYBBP1A, MYG1, MYH9,
MYL12A, MYL12B, MYO1C, MYO6, MZT1, N4BP1, NAA15, NAA20, NAA25, NAA30, NAA35, NACA, NAE1, NAMPT, NAP1L1, NAP1L4, NAPA, NAPG, NARS1, NASP, NAT10, NBN, NCAPH, NCAPH2, NCBP3,
NCKAP1, NCLN, NCOA5, NDC1, NDUFAF3, NDUFAF4, NDUFS1, NDUFS2, NDUFS7, NDUFS8, NEK7, NELFA, NELFE, NENF, NFKB2, NFRKB, NHLRC2, NIF3L1, NIPBL, NIPSNAP2, NIPSNAP3A, NIPSNAP3B, NIT2, NKRF, NKTR,
NME1-NME2, NME2, NME2P1, NMNAT1, NMT2, NOA1, NOC2L, NONO, NOP10, NOP14, NOP16, NOP56, NOP58, NOTCH2, NPEPPS, NPM1, NRBF2, NSF, NSMCE1, NSMCE2, NSMCE4A, NSRP1, NSUN2, NT5C2, NT5C3A,
NT5C3B, NUB1, NUCB2, NUCKS1, NUCLEOLIN, NUDC, NUDCD3, NUDT19, NUDT21, NUDT3, NUDT5, NUMA1, NUP107, NUP133, NUP153, NUP155, NUP210, NUP214, NUP50, NUP58, NUP85, NUP93, NUSAP1, NVL, NXF1,
OBI1, OCRL, OGA, OGDH, OGFOD1, OLA1, OPTN, OSGEP, OTUD5, OTULIN, PA2G4, PABIR2, PABPC1, PABPC3, PABPC4, PABPN1, PACS1, PACS2, PACSIN2, PAF1, PAG1, PAICS, PAIP1, PAIP2, PAK2,
PAK3, PAK4, PANK4, PAPSS1, PARK7, PARP1, PARS2, PATL1, PBRM1, PBX1, PBX2, PBX3, PC, PCBP2, PCM1, PCMT1, PCNA, PCNT, PCYT1A, PDAP1, PDCD10, PDCD4, PDCD5, PDCD6, PDCD6IP,
PDCL, PDCL3, PDHA1, PDHB, PDIA4, PDLIM5, PDPR, PDS5B, PDXDC1, PDXDC2P, PEF1, PELO, PES1, PEX19, PFAS, PFDN2, PFDN5, PFKFB2, PFKL, PFN1, PGAM1, PGAM4, PGM1, PGM2, PGP,
PGRMC2, PHAF1, PHB2, PHF10, PHF14, PHF3, PHF6, PHGDH, PHIP, PICALM, PIN4, PIP4K2C, PIP5K1A, PIR, PITHD1, PITPNB, PITRM1, PKM, PKN2, PLAA, PLCB3, PLEC, PLIN2, PLIN3, PLS1,
PLS3, PML, PMM2, PMPCA, PNMA8A, PNN, PNP, POFUT1, POLB, POLE3, POLR1A, POLR1F, POLR2A, POLR2B, POLR2D, POLR2G, POLR2H, POR, PPA2, PPFIA1, PPFIBP1, PPHLN1, PPIA, PPIB, PPID,
PPIE, PPIG, PPIL1, PPIL4, PPM1A, PPM1G, PPME1, PPP1CB, PPP1R10, PPP1R14A, PPP1R2, PPP1R2B, PPP1R2P1, PPP1R8, PPP2CA, PPP2R1A, PPP2R5D, PPP3CA, PPP4C, PPP4R2, PPP4R3A, PPP5C, PPP6R1, PRC1, PRDX1,
PRDX5, PRDX6, PREP, PRKAR1A, PRKAR2A, PRKCA, PRKCSH, PRKDC, PRKRIP1, PRMT1, PRPF19, PRPF3, PRPF31, PRPF40A, PRPF6, PRPF8, PRRC2B, PRRC2C, PSAT1, PSEN2, PSMA1, PSMA5, PSMA7, PSMB4, PSMB7,
PSMC1, PSMC2, PSMC3, PSMC4, PSMC5, PSMC6, PSMD11, PSMD12, PSMD13, PSMD14, PSMD3, PSMD4, PSMD6, PSMD7, PSMG2, PSMG3, PSMG4, PSPC1, PTGES3, PTGFRN, PTK2, PTPN1, PTPN11, PUF60, PUM1,
PUM2, PURA, PXN, PYCR1, PYGB, PYGL, QDPR, QKI, QRICH1, RAB11FIP1, RAB11FIP2, RAB13, RAB1A, RAB1B, RAB1C, RAB21, RAB3GAP2, RAB4A, RAB5C, RAB7A, RACGAP1, RACK1, RAD21, RAD23B, RAD50,
RADX, RAF1, RALGPS2, RANBP1, RANBP2, RANBP3, RAP1GDS1, RAP2C, RARS1, RAVER1, RBBP6, RBBP7, RBM10, RBM12, RBM14, RBM14-RBM4, RBM15, RBM22, RBM26, RBM27, RBM28, RBM3, RBM38, RBM39, RBM4B,
RBM7, RBMX, RBP1, RCC1, RCN1, RCN2, RDH14, RDX, RECQL, REEP5, RELA, RFC1, RFC2, RFC4, RHEB, RHOA, RHOC, RIC8A, RIF1, RING1, RIOX2, RMND1, RNF113A, RNF114, RNF121,
RNF20, RNF34, RNF40, RNGTT, RNMT, RNPS1, RP2, RPA1, RPA2, RPA3, RPAP1, RPAP3, RPE, RPEL1, RPF2, RPL21, RPL24, RPL29, RPL3, RPL30, RPL36, RPL4, RPL5, RPL7L1, RPLP0,
RPLP0P6, RPLP2, RPRD1B, RPRD2, RPS19, RPS2, RPS21, RPS28, RPS3A, RPS6, RPUSD2, RRAGC, RRAS2, RRBP1, RRM2, RRN3, RRN3P2, RRP12, RRP15, RRP1B, RRP36, RRP7A, RRP7BP, RRS1, RSF1,
RSRC2, RSU1, RTCA, RTCB, RTF1, RTF2, RTN1, RUFY1, RUVBL1, RUVBL2, RWDD1, RYBP, SACM1L, SAE1, SAFB, SAFB2, SAMD4B, SAP130, SAP18, SAP30BP, SAR1B, SARNP, SART1, SART3, SASS6,
SBNO1, SCAF8, SCAMP1, SCARB2, SCCPDH, SCFD1, SCML2, SCNM1, SCOC, SCP2, SCRN1, SCYL1, SCYL2, SDCBP, SDE2, SDHA, SEC11A, SEC16A, SEC22A, SEC22B, SEC23B, SEC24A, SEC24B, SEC61A1, SEC61B,
SENP1, SERBP1, SERPINB6, SERPINB9, SESN2, SETD3, SF1, SF3A1, SF3A2, SF3A3, SF3B1, SF3B2, SF3B3, SF3B6, SFPQ, SFXN1, SGO1, SGTA, SH3BGRL3, SH3GL1, SH3GLB2, SHMT2, SIN3A, SIRT1, SLAIN1,
SLC1A5, SLC25A11, SLC25A13, SLC25A23, SLC25A3, SLC25A5, SLC2A1, SLC35B4, SLC39A10, SLC39A14, SLC3A2, SLC4A1AP, SLC4A2, SLC7A2, SLC9A6, SLK, SMARCA2, SMARCA5, SMARCB1, SMARCC1, SMARCC2, SMARCD2, SMARCE1, SMC1A, SMC2,
SMC3, SMC4, SMC5, SMCHD1, SMTN, SMU1, SNAP23, SNAP29, SND1, SNF8, SNRNP200, SNRNP70, SNRPC, SNRPD2, SNRPF, SNRPG, SNRPGP15, SNU13, SNW1, SNX2, SNX30, SNX4, SNX5, SNX6, SON,
SORT1, SP1, SPAG9, SPAST, SPCS2, SPECC1L, SPEN, SPG21, SPTBN1, SPTLC1, SRCAP, SREK1, SRGAP2, SRI, SRM, SRP54, SRP68, SRPK2, SRPRA, SRRM1, SRRT, SRSF1, SRSF11, SRSF2, SRSF7,
SRSF8, SRSF9, SSBP1, SSR1, SSR4, SSRP1, SSU72, ST13, ST13P4, ST13P5, STAG2, STAM, STAMBP, STAT1, STAU1, STAU2, STIM2, STIP1, STK10, STK3, STK4, STMN1, STOM, STOML2, STRAP,
STRIP1, STRN4, STT3A, STX16, STX18, STX5, STX6, STX7, STX8, STXBP1, SUGP2, SUMF2, SUN1, SUPT16H, SUPT5H, SUPT6H, SUZ12, SWI5, SYMPK, SYNCRIP, SYNJ1, SYNRG, SYVN1, TACC3, TACO1,
TAF6L, TAF9, TAGLN2, TALDO1, TAOK1, TAOK3, TARDBP, TARS1, TBC1D10B, TBC1D13, TBC1D15, TBC1D9B, TBCA, TBCC, TCEA1, TCERG1, TCOF1, TCP1, TCP11L1, TDRKH, TELO2, TERF2IP, TEX264, TFAM, TFG,
TFIP11, TGS1, THEM6, THRAP3, THYN1, TIAL1, TIMCC, TIMM10, TIMM13, TIMM44, TJP2, TLN1, TM9SF2, TMA7, TMA7B, TMED10, TMED2, TMED5, TMED8, TMED9, TMEM165, TMEM177, TMEM209, TMEM258, TMF1,
TMOD3, TMPO, TMX3, TNRC6B, TOM1, TOMM22, TOMM34, TOMM40, TOMM6, TOMM7, TOMM70, TOP1, TOP2A, TOP2B, TOR1A, TOR1AIP2, TOX2, TP53RK, TPD52L2, TPI1, TPM3, TPR, TPT1, TPT1P8, TPX2,
TRA2A, TRABD, TRAP1, TRAPPC3, TRIM28, TRIP10, TRIP11, TRIP12, TRIP13, TRMT1, TRMT10C, TRMT1L, TRUB1, TSLIG3B, TSNAX, TSPYL1, TSPYL6, TSR1, TSSC4, TTC1, TTC13, TTC27, TTK, TUBA1B, TUBA1C,
TUBB2B, TUBB3, TUBB4B, TUBB6, TUBG1, TUBGCP3, TUFM, TUT1, TWNK, TXLNA, TXNL1, TYMS, U2AF2, UAP1, UBA1, UBA2, UBA5, UBA6, UBAC1, UBAP2L, UBE2G2, UBE2K, UBE2N, UBE2NL, UBE2O,
UBE2S, UBE2T, UBE2V2, UBE4B, UBFD1, UBL7, UBLCP1, UBR4, UBR7, UBTD2, UBTF, UBXN1, UCHL3, UCHL5, UFL1, UGDH, UGGT1, UGP2, UHRF1, UMPS, UNC119B, UNC45A, UPF1, UPF3B, UPRT,
UQCC3, UQCRC1, UQCRFS1, UQCRFS1P1, UQCRH, UQCRHL, USE1, USO1, USP14, USP36, USP39, USP47, USP5, USP9X, UTP14A, UTP14C, UTP20, UTP25, UTP6, UTRN, VAMP2, VAMP3, VAMP7, VAPA, VAPB,
VARS2, VAT1, VAX2, VBP1, VCL, VCP, VDAC3, VIM, VIRMA, VMP1, VPS26A, VPS28, VPS33B, VPS35, VPS37B, VPS52, VTA1, VTI1A, WAPL, WARS1, WASF2, WBP11, WDHD1, WDR11, WDR20,
WDR3, WDR33, WDR43, WDR44, WDR45, WDR45B, WDR82, WDR87, WIZ, WNK2, WRAP53, WRNIP1, WTAP, XAB2, XIAP, XPNPEP1, XPO1, XPO5, XPOT, XPR1, XRCC5, XRN2, YAP1, YARS1, YEATS4,
YLPM1, YME1L1, YWHAE, YWHAG, YWHAH, ZC3H11A, ZC3H11B, ZC3H14, ZC3H15, ZFYVE1, ZMPSTE24, ZMYM3, ZNF24, ZNF281, ZNF326, ZNF622, ZNF768, ZNF880, ZPR1, ZW10, ZYX
